# T Helper cell:Kidney

Organism: Homo sapiens
Source: Enrichr library CellMarker Augmented 2021
Set type: marker genes of a cell type
Resource: http://biocc.hrbmu.edu.cn/CellMarker/

Genes (10):
- CD3D (CD3 delta subunit of T-cell receptor complex)
- IL32 (interleukin 32)
- TRBC2 (T cell receptor beta constant 2)
- TRA (T cell receptor alpha locus)
- CD3E (CD3 epsilon subunit of T-cell receptor complex)
- IL7R (interleukin 7 receptor)
- CCR6 (C-C motif chemokine receptor 6)
- CD40LG (CD40 ligand)
- CD52 (CD52 molecule)
- CCR7 (C-C motif chemokine receptor 7)
